# HSN

Organism: Caenorhabditis elegans
Source: WormBase anatomy annotations

Neuron class of two motoneurons that innervate vulval muscles in the hermaphrodite.

Genes expressed here: enriched, WBPaper00061651 (181):
aex-6 anc-1 apt-9 aqp-2 arr-1 arrd-17 ast-1 bas-1 ben-1 best-9 C01F1.6 C09D4.2 C15H9.9 C29F7.3 C30A5.16 C36B7.3 cab-1 casy-1 cat-1 cat-4 cca-1 cey-1 chdp-1 che-10 cka-2
cla-1 cmd-1 cnb-1 cox-5A ctdh-1 cysl-1 dos-1 eat-16 eat-6 egl-3 eva-1 exc-9 exp-2 F07H5.3 F10E7.9 F14D7.4 F23C8.13 F28E10.1 F30F8.5 F36F2.8 F39E9.6 F39H12.3 F43C9.2 F44E2.10 F49E2.5
F56F10.2 F57G12.1 far-1 flp-19 flp-2 flp-22 flp-24 flp-26 flp-28 flp-34 fmi-1 frm-8 ftt-2 gdi-1 glb-10 glb-13 glb-19 glb-20 glb-7 glr-5 goa-1 gon-1 gpc-2 H01G02.3 H04M03.12
hil-2 hil-3 his-35 his-72 hot-5 hot-7 ida-1 jip-1 K07D4.4 K10C9.1 K10D6.4 kcnl-1 kcnl-3 ldb-1 lec-2 lfi-1 lin-15B lin-5 linc-11 linc-45 lron-3 mca-3 mec-12 msa-1 mtpn-1
nep-21 nkb-3 nlp-15 nlp-3 nlp-36 nlp-41 nlp-5 nlp-53 nlp-55 nlp-80 npr-29 nrsn-1 nssp-45 nssp-48 nssp-87 nssp-91 pac-1 pcbd-1 pck-1 pezo-1 pmr-1 qdpr-1 R01H2.7 R11G10.3 rab-37
ric-19 ric-3 rme-1 rrn-1.1 sbt-1 sem-4 shw-1 skr-1 slc-17.1 snt-1 snt-3 spc-1 spe-15 srb-15 sup-1 swsn-4 T01G1.2 T24F1.4 T25B6.3 T28D6.4 tba-1 tbb-2 tbcb-1 tkr-1 tmyb-1
tpan-1 tph-1 tsct-1 twf-2 ubh-1 unc-104 unc-108 unc-115 unc-32 unc-41 unc-44 unc-52 unc-54 unc-69 unc-70 unc-76 unc-86 vha-2 W02C12.2 W04C9.8 W05E10.2 Y116F11A.6 Y17D7C.3 Y41C4A.17 Y47A7.2
Y57G11C.22 Y65B4A.2 Y66C5A.1 ZC247.1 zig-8 ztf-11

Further genes annotated to more specific terms (257):
aak-2, aat-2, abts-1, acr-14, acy-4, ador-1, aex-2, aexr-2, ags-3, AH9.4, aho-3, amx-2, ari-1.1, avr-15, B0507.3, baz-2, C07F11.2, C11E4.8, C17G10.7, C23H5.8, C24D10.49, C30A5.10, C30A5.4, C32F10.4, C34E7.3,
C47E8.10, C47E8.3, C56A3.10, cam-1, catp-8, CD4.1, cdh-3, ceh-100, ceh-13, ceh-18, ceh-20, ceh-21, ceh-30, ceh-38, ceh-39, ceh-41, ceh-44, ceh-48, ceh-58, ceh-74, ceh-82, ceh-88, ceh-89, che-7, chhy-1,
chw-1, clh-3, col-68, deg-1, dhc-3, dip-2, dmsr-3, dmsr-7, dsh-1, dsl-3, dyla-1, dzpr-1, E01G4.7, ebax-1, eel-1, efn-4, egl-1, egl-18, egl-21, egl-43, egl-44, egl-46, egl-47, egl-5, egl-6,
elpc-1, elpc-3, eor-2, exc-7, F09F9.5, F10D7.11, F12F3.7, F14D7.2, F20B6.4, F20E11.17, F22E12.3, F31B12.4, F31F4.17, F32D8.2, F32D8.3, F35C11.3, F35C11.7, F35C8.9, F36D4.1, F36D4.4, F40A3.7, F40H3.6, F42A9.18, F52D10.2, F52D10.4,
F54B3.2, F54B3.4, F54E4.4, F54F11.1, F54H12.4, flp-3, fntb-1, gab-1, gar-2, gbas-1, gei-8, glb-1, gon-2, gpa-6, grd-6, grk-2, gsa-1, gst-11, ham-2, ham-3, hbl-1, hlh-14, hlh-3, ife-4, ifp-1,
igcm-1, ins-17, ins-18, inx-1, inx-3, inx-7, irk-1, irk-3, jkk-1, K03H6.5, kal-1, kcc-2, kin-20, lgc-37, lgc-39, lgc-53, lgc-55, lgc-58, lin-14, lin-2, lin-39, lin-4, lin-41, lron-11, M05B5.3,
M6.4, mab-23, madd-2, mau-2, mec-6, mig-10, mig-2, mir-234, mltn-12, mom-2, mpz-1, nck-1, nhr-135, nhr-161, nhr-62, nhx-5, nid-1, nlg-1, nlp-1, nlp-68, nlp-70, npr-14, npr-17, npr-18, npr-26,
npr-36, npr-37, npr-5, nra-4, nssp-23, nssp-29, oac-1, octr-1, oig-4, pbo-6, pfut-1, plr-1, prkl-1, ptps-1, puf-9, pugs-6, pxf-1, R07E3.6, R07E4.1, R11.3, rep-1, ret-1, rsbp-1, rsy-1, sax-3,
sdn-1, sel-10, semi-1, ser-4, set-2, spd-3, sra-35, srab-14, srab-4, srab-8, srd-32, srd-33, srh-101, srh-245, srh-246, srj-13, srj-6, srsx-6, srsx-7, sru-33, sru-47, swsn-2.2, syd-1, syg-1, T02E1.8,
T05F1.8, T25B9.3, tag-180, tba-6, tbb-4, ten-1, tmc-1, top-1, trh-1, trhr-1, try-16, ttr-11, ubc-17, ulp-4, unc-103, unc-14, unc-17, unc-2, unc-51, unc-53, unc-62, unc-73, unc-77, unc-9, vang-1,
W08F4.13, zag-1, ZC506.1, zipt-15, ZK1128.3, ZK507.3, ZK757.10

Identifier: WBbt:0006830
Parent terms: is a motor neuron; is a serotonergic neuron; is a cholinergic neuron; part of egg-laying apparatus
Child terms with annotated genes: HSNR (154); HSNL (334)
